Organism: Homo sapiens
Source: KEA3, PIPs library
Content: binding partners predicted by PIPs

Interacting proteins (44):
CBL, CTTN, FLT3, LCP2, EFNA2, ZAP70, SH2D2A, KDR, CSF1R, EPHA2, CD28, ABL1, VAV1, FASLG, PDGFRB, KIT, YWHAB, SYK, STAT5A, ERBB2, FLT1, PTK2B, EFNA5, INSR, SOS1,
ITK, STAT1, EFNA1, DOK1, WASL, EGFR, GRB2, SH2D1A, SHC3, CBLB, BCAR1, WAS, MET, ADAM15, FGFR1, TEK, CD3E, RET, CSK

Kinase: AXL (AXL receptor tyrosine kinase)
